Compound: RIVAROXABAN
Species: Homo sapiens
Database: Probes & Drugs

Targets (4):
- ABCB11 (ATP binding cassette subfamily B member 11): biochemical pActivity 4.0
- F10 (coagulation factor X): inhibitor, antagonist; biochemical pActivity 9.4; drug target
- F2 (coagulation factor II, thrombin): biochemical pActivity 6.11
- ST14 (ST14 transmembrane serine protease matriptase): biochemical pActivity 5.47
